SNORD94 (Homo sapiens): relations recorded in curated interaction databases

SNORD94 interacts with RNU1-1 (IntAct) [PMID 27184079].